CDX2 (Homo sapiens): relations recorded in curated interaction databases

CDX2 interacts with ACAT2 (HPRD) [PMID 12518221]; ATM (BioGRID) [PMID 30089259]; BTF3 (BioGRID) [PMID 33644029]; CDK2 (BioGRID/HPRD) [PMID 16027724]; CFAP206 (IntAct/BioGRID) [PMID 32296183]; CREBBP (HPRD) [PMID 19117933]; DNMT3L (BioGRID) [PMID 24952347]; EGLN3 (BioGRID) [PMID 26972000]; EP300 (BioGRID/HPRD) [PMID 10506141]; FBXW7 (BioGRID) [PMID 27470268]; FOXE1 (IntAct/BioGRID) [PMID 25609649]; GSK3B (BioGRID/HPRD) [PMID 16027724, 27470268]; H1-5 (IntAct/BioGRID) [PMID 30021884]; HNF1A (BioGRID/HPRD) [PMID 10677375]; IPO7 (BioGRID) [PMID 35271311]; IPO8 (BioGRID) [PMID 35271311]; KDM5B (BioGRID) [PMID 19336002, 23202735]; KRTAP4-12 (IntAct/BioGRID) [PMID 32296183]; MAPK1 (HPRD) [PMID 16027724]; MAPK14 (HPRD) [PMID 16027724]; MEP1A (IntAct) [PMID 22326557]; MEX3A (BioGRID) [PMID 23408853]; MRE11 (BioGRID) [PMID 30089259]; NFKB1 (BioGRID) [PMID 17876541]; PAX6 (BioGRID/HPRD) [PMID 10506141].
CDX2 interacts with PRPF40A (BioGRID) [PMID 35271311]; RAB9A (BioGRID) [PMID 35271311]; RELA (BioGRID) [PMID 15013430, 17876541]; RNF4 (BioGRID) [PMID 29180619]; RPS27A (HPRD) [PMID 16027724]; SMARCA2 (BioGRID) [PMID 19371634]; SMARCA4 (BioGRID) [PMID 19371634]; SMARCB1 (BioGRID) [PMID 19371634]; SMARCD1 (BioGRID) [PMID 19371634]; UBA52 (HPRD) [PMID 16027724]; UBB (HPRD) [PMID 16027724]; UBC (HPRD) [PMID 16027724].
CDX2 is in a complex with FBXW7 (CORUM) [PMID 27470268]; GSK3B (CORUM) [PMID 27470268].